ATF2 (activating transcription factor 2)
Homo sapiens, ChEA3 tissue library, ovary

Content: genes co-expressed with the factor in samples of this tissue

Co-expressed genes (300):
GBGT1, TSNAX, MTCYBP5, TNRC18P1, RP11-613E4.5, RP11-534L6.3, RP11-597A11.3, SLC9A4, PROP1, RBMS1P1, AC092646.1, NDUFA9P1, ACTN4P2, CTD-2132N18.3, CH507-210P18.3, FGL2, RP11-96J15.1, TPRX1P1, OR4Q2, RPL12P5, RP3-389A20.2, RP1-48J14.1, ENTPD4, VN1R20P, CLEC10A,
HMGB1P35, SGCG, RP11-359I18.1, REL, TAS2R60, PPP1R11P2, KRT18P67, RP11-566K11.2, RP1-34L19.1, RP11-822E23.4, ST20, TSEN2P1, ZNF614, HOXC12, AC026248.1, COX6A2, HS1BP3, HADHB, TRAV21, LPAR6, LEUTX, EXOSC3P2, DCAF8, SIGLEC22P, RP4-604A21.1,
MTND5P16, AC011530.4, CCDC186, SOX5P1, SCAND2P, OSTF1P1, L34079.2, CPEB4, GAB1, TP53TG3E, ZNF354A, PIGV, USP17L17, GS1-115G20.2, TAS2R4, PDE11A, RNF215, OR5A2, HSD3B7, RP11-144O23.22, GHSR, RP11-462H3.2, RP11-101E5.7, CCDC187, RP5-892F13.2,
FYRD1, RP1-228P16.7, WDR82P1, RP11-157G21.2, TP53TG3C, BRD7P1, RP11-33I11.3, ABC7-42404400C24.1, MUC5AC, FCRL3, TCP11L2, TRA2A, MPPED2, VDAC1P12, BNIP3P16, FATE1, CDK15, PLEKHG3, AC103564.6, SPDYE21, C2CD3, OR51B4, OR7E128P, RPS6KC1, RP11-301M17.1,
EEF1A1P32, KLHL32, TRIQK, CRIPTOP7, ZNF846, EXOC6, AC073850.6, DYNLL1P3, ANGPT2, XPNPEP2, RNF2, RP11-807E13.3, SMARCE1P5, IRAK4, XXBAC-B562F10.11, OR8B7P, RPL29P7, ASNSP6, ANKRD39, MARCHF1, RPL23AP66, NLRP5, DYNC1I2P1, SIRT4, BCL2L2,
AC069513.1, PDP2, CTD-2555K7.3, GU182352.1, BNIP5, SCIMP, TAF9BP1, ZFP14, ANKRD17, ZNF454, AC087499.7, RP11-75L1.2, GBP5, RP11-312J18.3, RP11-12A20.6, C22orf39, WFDC8, RPL13AP6, EIF4EP5, PLAGL1, TRBV24-1, MTM1, UBE2L2, COL27A1, RP11-120K18.3,
RP11-109M19.4, RC3H1, ZNF224, TIMD4, HLA-F, OR1H1P, CBX3P1, CLVS2, CYP4F35P, RP11-259P15.4, ZBTB37, ICAM2, CARF, MTND3P12, SLC30A1, AC019185.2, MTND6P32, AC093166.3, WASH4P, AJ239321.3, RP11-108M12.2, PVRIG, PKMP3, HIGD1AP9, RAC1P5,
ERVW-2, RP11-478C6.2, RP11-707O23.5, AC009060.1, AC003002.4, RP11-525E9.1, RSBN1, ARMH4, H2AC6, CDC42BPG, TTC39B, ZNF439, TRAV24, OR7E13P, ZNF264, RP11-39E3.5, GJA4, USP37, ALG1L12P, RP11-810F22.1, TRIM26BP, ARGFXP2, SNED1, SYTL1, RP11-260A9.1,
PAX7, SLC11A2, CYREN, KDM2A, RP11-1H15.1, TRBV5-7, FRRS1L, UTP14A, ATP5MC1P7, AC133965.1, CCL13, OR7A19P, TMEM91, LYPLA2P3, RP11-488L18.3, UTP25, AKR1B15, DBN1, ZNF799, CTC-512J12.7, SLED1, MYBPC2, CLEC3B, KRT8P48, RASEF,
TRBV15, FGF9, DNAH2, RP11-586D19.1, IGLV4-60, HMGXB4, RP11-712B9.6, HEBP2, HSPA7, SYNE1, C3orf49, RP11-72B4.2, TMEM204, AC005154.7, VIPR1, OR4F13P, CIPC, NOD1, USP41P, PNPLA8, ADAM33, TNPO1, ZNF564, SRMP2, GLRX3P2,
ZNF891, SHROOM4, MPO, RP11-414C16.1, AP000687.1, ZNF254, RCC2P4, RP11-397P13.6, KRT8P37, APOL6, PIN4P1, IL10RA, CHD9, ZNF678, RP11-288H12.3, TRBV16, LLNLF-176F2.1, TGM6, ADAM20P1, PCDHGA8, RP4-551E13.2, RP11-665C16.9, HNRNPA1P70, CHRM4, ATP5F1AP4,
TMEM145, RP11-15J10.9, BCL2L15, EIF2AK3, RP11-468H14.1, RP11-588L15.1, MTRF1LP2, ZNF552, GCNT7, FNDC3B, PXMP4, RP11-157K17.5, RP13-580B18.2, CD244, C3AR1, ARHGEF34P, EBF1, ENTREP2, KLHL24, COL5A3, SPIDR, TMEM106B, CLNK, TMF1, SUMO1P4
